Organism: Homo sapiens
Source: Harmonizome dataset HPO Gene-Disease Associations
Set type: phenotype
Association: gene-phenotype associations by mapping disease genes to disease phenotypes
Measurement: association by data aggregation

Genes (136):
- NHS (NHS actin remodeling regulator)
- RECQL4 (RecQ like helicase 4)
- RPS6KA3 (ribosomal protein S6 kinase A3)
- OFD1 (OFD1 centriole and centriolar satellite protein)
- ABCC9 (ATP binding cassette subfamily C member 9)
- PTDSS1 (phosphatidylserine synthase 1)
- B3GAT3 (beta-1,3-glucuronyltransferase 3)
- SULF1 (sulfatase 1)
- TBX3 (T-box transcription factor 3)
- FLNA (filamin A)
- TMEM216 (transmembrane protein 216)
- ROR2 (ROR family WNT receptor 2)
- SMOC1 (SPARC related modular calcium binding 1)
- PTEN (phosphatase and tensin homolog)
- HOXA13 (homeobox A13)
- SIX6 (SIX homeobox 6)
- FBLN1 (fibulin 1)
- PTCH1 (patched 1)
- CLCN7 (Cl-/H+ antiporter 7)
- TCTN3 (tectonic family member 3)
- BMP2 (bone morphogenetic protein 2)
- MAFB (MAF bZIP transcription factor B)
- POC1A (POC1 centriolar protein A)
- ADAMTSL2 (ADAMTS like 2)
- FLNB (filamin B)
- TP63 (tumor protein p63)
- RMRP (RNA component of mitochondrial RNA processing endoribonuclease)
- SHH (sonic hedgehog signaling molecule)
- ARHGAP31 (Rho GTPase activating protein 31)
- GLB1 (galactosidase beta 1)
- FAT4 (FAT atypical cadherin 4)
- PTCH2 (patched 2)
- SETBP1 (SET binding protein 1)
- SUFU (SUFU negative regulator of hedgehog signaling)
- DDR2 (discoidin domain receptor tyrosine kinase 2)
- RAD21 (RAD21 cohesin complex component)
- NPR2 (natriuretic peptide receptor 2)
- PDE4D (phosphodiesterase 4D)
- COMP (cartilage oligomeric matrix protein)
- HDAC8 (histone deacetylase 8)
- XYLT1 (xylosyltransferase 1)
- PORCN (porcupine O-acyltransferase)
- DOCK6 (dedicator of cytokinesis 6)
- COL11A2 (collagen type XI alpha 2 chain)
- GDF5 (growth differentiation factor 5)
- RBPJ (recombination signal binding protein for immunoglobulin kappa J region)
- BPNT2 (3'(2'), 5'-bisphosphate nucleotidase 2)
- SLC39A13 (solute carrier family 39 member 13)
- ESCO2 (establishment of sister chromatid cohesion N-acetyltransferase 2)
- B3GLCT (beta 3-glucosyltransferase)
- RAB33B (RAB33B, member RAS oncogene family)
- VPS13B (vacuolar protein sorting 13 homolog B)
- ACVR1 (activin A receptor type 1)
- BMP4 (bone morphogenetic protein 4)
- KCNJ2 (potassium inwardly rectifying channel subfamily J member 2)
- SALL1 (spalt like transcription factor 1)
- B3GALT6 (beta-1,3-galactosyltransferase 6)
- ADAMTS10 (ADAM metallopeptidase with thrombospondin type 1 motif 10)
- HHAT (hedgehog acyltransferase)
- SLCO5A1 (solute carrier organic anion transporter family member 5A1)
- TCF12 (transcription factor 12)
- FGF9 (fibroblast growth factor 9)
- LRP4 (LDL receptor related protein 4)
- KIF22 (kinesin family member 22)
- CD96 (CD96 molecule)
- NIPBL (NIPBL cohesin loading factor)
- FGFR1 (fibroblast growth factor receptor 1)
- ARID1B (AT-rich interaction domain 1B)
- HDAC4 (histone deacetylase 4)
- GUSB (glucuronidase beta)
- EIF4A3 (eukaryotic translation initiation factor 4A3)
- FGFR3 (fibroblast growth factor receptor 3)
- EOGT (EGF domain specific O-linked N-acetylglucosamine transferase)
- EXT1 (exostosin glycosyltransferase 1)
- BMPR1B (bone morphogenetic protein receptor type 1B)
- PHYH (phytanoyl-CoA 2-hydroxylase)
- SCARF2 (scavenger receptor class F member 2)
- FNBP4 (formin binding protein 4)
- DYM (dymeclin)
- LMBR1 (limb development membrane protein 1)
- NFIX (nuclear factor I X)
- SH3PXD2B (SH3 and PX domains 2B)
- KIF7 (kinesin family member 7)
- HOXD13 (homeobox D13)
- PDE6D (phosphodiesterase 6D)
- PTHLH (parathyroid hormone like hormone)
- GPX4 (glutathione peroxidase 4)
- COL2A1 (collagen type II alpha 1 chain)
- SMC3 (structural maintenance of chromosomes 3)
- SMARCA2 (SWI/SNF related BAF chromatin remodeling complex subunit ATPase 2)
- SMC1A (structural maintenance of chromosomes 1A)
- PRKAR1A (protein kinase cAMP-dependent type I regulatory subunit alpha)
- NOG (noggin)
- GALNS (galactosamine (N-acetyl)-6-sulfatase)
- PTH1R (parathyroid hormone 1 receptor)
- HDAC6 (histone deacetylase 6)
- EXT2 (exostosin glycosyltransferase 2)
- GLI3 (GLI family zinc finger 3)
- WNT7A (Wnt family member 7A)
- LRP5 (LDL receptor related protein 5)
- SLC26A2 (solute carrier family 26 member 2)
- TWIST1 (twist family bHLH transcription factor 1)
- PCYT1A (phosphate cytidylyltransferase 1A, choline)
- FGF16 (fibroblast growth factor 16)
- SALL4 (spalt like transcription factor 4)
- PEX7 (peroxisomal biogenesis factor 7)
- RNU4ATAC (RNA, U4atac small nuclear)
- MKKS (MKKS centrosomal shuttling protein)
- IFT80 (intraflagellar transport 80)
- PRG4 (proteoglycan 4)
- COL9A3 (collagen type IX alpha 3 chain)
- PCNT (pericentrin)
- NOTCH1 (notch receptor 1)
- GNAS-AS1 (GNAS antisense RNA 1)
- TBX5 (T-box transcription factor 5)
- GNAS (GNAS complex locus)
- SIL1 (SIL1 nucleotide exchange factor)
- STX16 (syntaxin 16)
- CPLANE1 (ciliogenesis and planar polarity effector complex subunit 1)
- MIPOL1 (mirror-image polydactyly 1)
- RAB3GAP2 (RAB3 GTPase activating non-catalytic protein subunit 2)
- MMP2 (matrix metallopeptidase 2)
- CHSY1 (chondroitin sulfate synthase 1)
- SHOX (SHOX homeobox)
- FAM111A (FAM111 trypsin like peptidase A)
- IHH (Indian hedgehog signaling molecule)
- DHCR7 (7-dehydrocholesterol reductase)
- LBR (lamin B receptor)
- DCHS1 (dachsous cadherin-related 1)
- RUNX2 (RUNX family transcription factor 2)
- CHST3 (carbohydrate sulfotransferase 3)
- FBN1 (fibrillin 1)
- FERMT1 (FERM domain containing kindlin 1)
- CANT1 (calcium activated nucleotidase 1)
- TRPS1 (transcriptional repressor GATA binding 1)
- P3H1 (prolyl 3-hydroxylase 1)

Gene list: abnormality of the metacarpal bones
An abnormality of the metacarpal bones. (Human Phenotype Ontology, HP_0001163)
Link: http://compbio.charite.de/hpoweb/showterm?id=HP:0001163
